Organism: Homo sapiens
Source: miEAA, miRPathDB GO Biological process mature

microRNAs (6):
- hsa-miR-1-3p
- hsa-miR-1294
- hsa-miR-153-3p
- hsa-miR-181a-5p
- hsa-miR-22-3p
- hsa-miR-338-3p

microRNA set: neural crest cell migration
